Organism: Homo sapiens
Source: Harmonizome dataset CCLE Cell Line Gene Expression Profiles
Set type: cell line
Association: gene-cell line associations by differential expression of gene across cell lines
Measurement: gene expression by microarray

High expression (799):
SMCR5, DEFB119, TAS2R13, FAM167A-AS1, LINC01148, DEFB121, C1orf220, H3-4, CUX1, U2AF2, KLF15, DEFB125, TRDV3, PRDM10, GPR52, LOC100507506, RFC3, LIN54, LOC284632, USP29, OR8D1, ATXN7L2, DBIL5P2, NEU2, DAZAP1,
LOC100506302, GRM6, ODF4, FAM76A, HAUS8, LIFR-AS1, OR10A4, LRRC37A5P, POLQ, MIR3682, PBOV1, PP2D1, OGDH, KRTAP9-3, PABPC1L2B, XRCC2, PRDM9, NFATC1, ZNF385B, LIPE, SSTR4, EML6, ING3, SLC13A1, FOLR2,
SSPOP, PTTG2, MED26, LOC100128361, FBXO43, ZBTB2, DEFB127, LUC7L2, GLRA1, GPATCH4, ALDH5A1, SLBP, FAM81A, NSUN5P1, TDRD6, REXO6P, KRT76, METAP2, PTH, LOC100506489, ADAM20, SHLD1, LOC340017, LY6G5B, DOK3,
E2F8, SDR9C7, FAM47B, ATP8B5P, FCRLA, SCGB2B2, TEDC2, POLR2J4, NODAL, PPP2R3B, LYAR, DCLRE1C, CSKMT, NOM1, LOC284950, CCDC69, LOC100130815, ZNF407, MYBL2, LEAP2, STAG3, DRICH1, GPR31, LOC100128176, DUT,
TREX2, DCAF1, UBN1, ISG20L2, CPSF4, MAJIN, C9, PYHIN1, REV1, MGC15705, CARD11, R3HCC1L, PRKAR2B, FIRRM, EZH2, WDR4, LOC100507391, MCM8, TRAV5, OR2B3, LRRK1, SLTM, KMT2C, METTL18, SRRT,
NOP14, CENPM, LYRM7, RBM14, IL17A, MAPDA, SNRPA, NSUN5, RPS23, GUCY2F, MCM7, RAPGEF6, FLACC1, LOC653160, MYH11, LOC100130100, OR51I2, ZNF589, SLC25A47, C8orf74, POLR1HASP, LOC400940, LOC729164, LOC100506016, TBC1D29P,
ZNF32-AS3, KRTAP17-1, RITA1, OCLM, AA06, SHANK2-AS3, WDCP, INTS15, LOC100507443, HNRNPC, POLN, QRICH1, TAS2R39, RAD51, OR8B2, DMRTC2, ACSF3, TRPC5, LOC100147773, DDX20, CD84, OGG1, CXCR5, NUP188, TCERG1,
E2F2, PKNOX1, DGKQ, ASB15, MRPL16, LINC00330, LOC151484, HRH2, GIT2, DNMT1, NUF2, TRMT10A, LINC00347, MAPT-AS1, GNA13, FAM24A, ZNF767P, SPATA31F2P, LOC339593, LOC255654, NAA38, VAMP1, SGO1, CRHR2, OR1G1,
PNOC, PMS1, WDR62, MDN1, MSH3, CBFA2T3, TMEM39B, YY1AP1, ESR2, CYP7A1, GON7, SP7, PLA2G2E, TAB1, RSBN1L, SETD2, LOC100507006, LSMEM2, SLX4, MGC27345, RPS27A, CHAMP1, MDS2, PPIP5K1, DBIL5P,
OR5I1, CFAP65, LOC339166, DHX37, RTKN2, SLC34A1, TRBV7-3, PRAMEF12, GJD4, CDCA5, CYP2U1, KCNV2, FBXO24, KCTD7, CD207, ABI3, GPLD1, RGCC, SS18L2, ALPI, GARIN3, TRAV12-1, TBC1D1, PPWD1, GNRH1,
ZNF789, PSMA8, ZFAND4, SLAMF6, FCRL1, KLHL6, TACC3, MORC2-AS1, PWRN1, ZNF202, NCAPH2, LOC100287015, LOC401176, OVOL3, MIXL1, DNAJC2, ACTL7A, ENAM, GRAP, LIM2, POLH, REL, SIT1, L3MBTL2, IGHV3-23,
CCDC66, RPA1, GRM1, ACY3, OPN5, SNHG7, GTSF1L, CTRL, DBF4, ANKRD36BP2, EDC4, PRDM15, MAGOH, PVRIG, CD5L, FLJ35816, GON4L, BTNL9, CNTRL, ANAPC4, MTRF1, SLC25A53, KCNK13, PPP1R12C, RRN3P3,
EDRF1, C19orf47, LINC00852, RALGPS2, MTPAP, CUX2, NAA15, ANAPC7, ZNF215, TTC27, N4BP3, PLCL2, SPATA16, CASP12, TRAIP, SRSF10, ZAN, COPG2, ELL3, GEMIN4, SMC5, RBM17, WNT8A, CDCA7, CBLL1,
NPFF, DSCC1, HSF5, SGO2, SLIT2-IT1, RPIA, TUFM, DLEU2, SMPD3, ZNF563, DANCR, TTF2, PPRC1, KIF11, TRNAU1AP, GRIK4, ACSBG2, NRL, BCL6, RNASE11, TERT, ANKLE1, DEFB123, OR1F2P, HNRNPA3P1,
CPB1, GHRLOS, TNFSF8, CENPC, VENTXP1, NR5A1, TIE1, GAS8-AS1, CCDC18, KHSRP, SLC5A10, MSH2, DNHD1, SCAF4, NOP58, MTA3, SNTG1, NSG1, KIF15, TOP3B, LOC100505782, UBAP2L, ZFAND2B, TSPAN16, MFNG,
PMPCB, SEPTIN7P2, LINC00487, TOPBP1, TNRC6A, C9orf78, RBBP7, LSM5, CACNG7, LOC100128164, EPB41L4B, MED25, BARD1, LOC100506858, PDYN, ERCC6L2-AS1, GPR61, NRIP2, MLH1, ZNF142, ADRA2B, CSN1S1, HCG27, TMEM277P, IGF2BP1,
REXO1, RNF144B, INTS4, IGHM, PPP2R5C, PMFBP1, BLM, SAMD1, WDR77, S100Z, DDX54, MAGOHB, DNAH8, CAPN11, BRCA1, NXPE1, TCP1, NFATC2IP, DDIAS, DUS4L, CACYBP, LENEP, SPEN, NOL12, KASH5,
PAPOLB, METTL16, MAP3K19, XIRP1, NPAT, NDUFAF4, IL40, ARMC6, LIG1, SLC35G3, FBXO5, TMEM131L, WDR97, CCDC12, ABCB8, EP300, BMP3, KIAA0040, SEPHS1, TRHR, TAMM41, CROCCP2, PFAS, SIM1, KIF22,
COX6A2, DKFZP586I1420, MRM2, GP9, CEP104, ABHD12B, ZNF92, LINC02145, BTN1A1, HORMAD2, IGLV3-25, GPRC6A, ZNF138, TEKT1, ZNF547, TUT1, KLRC4, SP2, PRMT9, POU2F1, PKHD1L1, TRAV40, SKA3, TIMELESS, IFNLR1,
SPMIP3, SIGLECL1, STH, USP1, ZNHIT6, PPP1R8, KIF2B, KBTBD8, AKAP13, ANKRD13A, AIPL1, P2RY12, THADA, STRBP, FCRL3, ZNF169, KIFC1, EPM2A, CTCF, OR1I1, GATAD2B, IL36B, NDUFAF6, GGA1, EAF2,
DDX39A, LOC100506999, ASMT, BCLAF1, PRRC2C, OMA1, DHDH, ALOX5, NOP2, RBM4B, GJA10, IGHD, SLC25A27, HSPA12B, APBB1IP, BLK, ERICH1, POLD2, CIMIP4, NLRC3, LCMT2, PLG, ADGRF3, WDR88, LOC285740,
TRABD, PGBDF, MIS18A, GNAS-AS1, AFM, COP1, SNAPC4, UMODL1, KCNJ1, GPR171, IQCF1, GNL1, VNN3P, ADCY10, CRHBP, STARD7, DENND4B, KAT8, LOC285593, ELOA2, MTERF1, USP30, NKX6-1, CCNA2, UBE2G1,
PDZRN4, PMS2P1, RRM1, MCM5, HNRNPD, KRTAP4-3, MCUB, PIF1, PAX5, AKAIN1, LOC646268, DGUOK, LSM6, EYA3, SZT2, NEK8, HNRNPR, RPUSD2, STAC3, CLASRP, ESPL1, LOC283693, LINC02961, UMOD, FAM241A,
DHX33, RUBCNL, PRPF38A, DYNLT2, LYZL6, TCF3, SH2B2, FCRL2, ORC1, FCGR3B, LOC100129620, TTC16, LOC100506379, ACADM, TRAV34, GPR75, SPIB, RBBP4, RNASEH2B, PNLIP, SP4, NAF1, SSTR3, CCR9, PRDM2,
LARP7, ESCO2, TCHP, TFDP2, TLR10, NUP153, LOC148709, AFF2, PATE1, ZWILCH, TAP2, PCNA, LINC00421, UBE2D4, ZNF335, NUP210P1, ZNF296, TADA1, BEST3, CLEC16A, NCAPG, LOC440117, NUSAP1, CUL1, CNGA4,
MAST3, AKT2, WDR38, SPAM1, SLC13A4, SLC5A8, OSTCP1, FSAF1, NAA16, OFCC1, PCF11, TACR3, THAP9, CYCS, KREMEN2, HEMGN, SMIM21, FANCA, HTR4, DRC7, PPP1CC, DMTF1, ANGPTL3, RBM25, SPATA46,
UNK, MAGEC3, SMARCA4, KYAT1, MROH9, CAMP, MIGA2, KCNJ11, ADAMTS12, ANKRD34C, POU2AF1, FCRL4, A4GNT, LETM1, AP4B1, PXMP2, TEX11, CLK2, PCLAF, KCNIP2, TOE1, CRISP1, TAF4B, WFIKKN2, THOC1,
ZBTB14, USP13, MEGF11, PBK, NUP42, LZTS1, MIR600HG, UBTF, CD22, CHAC2, BUD13, GATD1, RIOK1, BAZ1B, E2F1, SCNN1D, KAT14, CALHM1, OBP2B, ZNF143, FBP2, OR3A2, ADAMTSL5, C21orf58, CHCHD4,
SFSWAP, LOC100652824, PSMC2, SECISBP2, ZC3H18, SMDT1, NRF1, DNAJC8, ARHGAP33, GCSAM, RBL1, CLDN20, IL12RB1, RNASEH1, HJV, TRAJ41, NEURL4, SPRR2C, ZNF137P, XKR6, C8A, GTF2A2, SUGT1P3, SF3A1, IRGC,
SORL1, ZNF324, PAXIP1, BANP, TESK1, OTOS, RASGRP3, VNN2, MAPK12, PRKD3, DDX46, BTBD8, TBX4, LOC286177, STIL, ZNF398, BUB1B, NUP88, LOC100505784, SBF1, PLA2G2D, BRAP, LINC00309, LOC401463, LDHAL6B,
SASS6, TAS2R9, RANGRF, S1PR2, RBMX, FCN3, ASTE1, ABRAXAS1, AGXT, H1-5, SRY, SAFB2, MSH6, HMCES, GMNN, DCTPP1, UTP14A, ZNF684, IGLV6-57, SIGLEC11, TERF2, MRGPRX1, PTGDR, SLC26A1, LCK,
FOXO1, DUSP2, RGS13, LOC100506585, NDUFAF7, EEFSEC, SMC2, NXPH4, SYVN1, SELE, SND1-IT1, DNA2, CABS1, PSME4, MS4A2, GAGE1, HHATL, FAM185A, UBAP2, GOLGA2P5, PPP4R1L, UBE2Q1, TDRG1, KHDC1

Low expression (289):
CSNK1E DOCK7 DDX3X C12orf57 ULK1 KDELR1 HEXB TOR1AIP1 ZFAND3 SLC38A2 RAPGEF2 PLOD3 KLHL21 RALB SLC39A10 TBC1D12 PKD2 RHOC NOL3 WDFY3 STK3 CD58 BCAP31 HAGH PDXK
LMNA AKIP1 TMEM59 NCK2 LUZP1 XBP1 HELB STAT3 LAPTM4A HEXIM1 CRTAP POTEKP SUB1 IRF2BPL ACADVL TM9SF2 GH2 ARHGAP5-AS1 GPD2 ANO10 CYB5A HSP90B1 ANXA2P1 BRD3 UBXN4
RNPEP ALS2 GAN EIF2AK4 VPS26B ATRAID NR2F6 BMAL1 MT1G DDIT4 EIF4EBP1 PKP4 ENTPD6 HEBP1 YPEL5 KIF1B ZDHHC24 CTSB CYFIP1 ATP2B4 SLC17A3 PHYH TRAF3 TMEM130 CLDN12
RNF11 PIGP CFAP210 ACVR2A CAPNS1 GPHN GNS PCGF2 GIPC1 PTPN12 SERINC1 CALCOCO2 ANKRD9 BSG IRGM CD63 GALK1 AGTRAP FHIP2B PTTG1IP AIG1 UXS1 FAM174A TMEM9 ABHD17C
TMEM179B BAG3 SLC25A24 CHST12 TMED1 SLC37A3 PC TCEAL1 CBY1 WDR13 GORASP1 ERMAP JMY SPATA20 SH3RF1 ARMCX5-GPRASP2 TMED2 PGRMC1 HAPLN3 ATP6AP1 ITM2B CDC50A SEMA3G OSBPL1A ATP6AP2
LOC541472 MGST3 ARL6IP5 MT2A SIL1 KIFBP FOXJ2 VMP1 OTUB2 CRTC3 LRP11 PSAP USP35 DSPP ATL3 SOX4 SH3D19 TFG HPCAL1 PTPDC1 DUSP3 MAFF VANGL1 CNIH4 MBOAT7
ARMCX5 NCKAP1 PDIA5 SCARB2 SEPTIN8 ARHGAP10 CLOCK SYNJ2 FAM50A CSTB NPC2 PIGY LOC100506047 MKS1 ENO2 BRI3 GAS2L3 OPTN CRYL1 ZNF91 CEMIP2 TSPAN31 TCEAL4 SURF4 ARID3A
PLPP5 RASL10A TCEAL9 CTNNA1 JUNB SRD5A3 ST7-AS1 ARHGAP5 PCCA P4HA1 BPNT2 ETFRF1 RYK CLIP1 KDM5B HOXA5 ZNF32 STX6 LRRC41 SSBP4 IGF2BP2 ZNF219 CSNK1G3 TMBIM6 ZMYND11
SLC35F5 SFXN3 ATG9A PRCP DUSP16 ZNF224 ZSWIM6 SNX2 SHB DMXL2 TGIF1 PCBD1 UCN2 PRPF40B ARHGAP21 NEK7 CASKIN2 CD151 SECISBP2L CFLAR GOLM1 POMGNT2 CTSD SELENOW TPM1
CORO1C DENND3 CD9 ZNRF1 LOC645188 INPP1 SPR IRF2BP2 GTF2IRD1 NDRG1 HSPA1B CMTM4 FER NHSL3 BCL2L2 ACOX1 THAP10 GGCX ADAM6 PIGQ ETHE1 RGMB SH3GL1 SLC30A1 JKAMP
SNX9 CLTCL1 SKI PLXNA1 EMC7 PLXNB2 C1orf198 CRY1 GNPDA1 SMCO4 ELL2 FAM171A1 CDIPT GLB1 ARF4 APMAP TSPAN3 SERPINH1 H2BC12 PYGB FMNL2 B3GNT9 BCR NFE2L1 RAB27A
SMAD7 RTKN HTR1B CTTNBP2NL NPTN OTUD7B TPM4 P3H4 OS9 IFT54 FURIN FLRT1 RTN3 HNRNPLL

Set: BL70
Human Burkitt lymphoma cell line; established from the tumor tissue at relapse of a 16-year-old Caucasian boy with Burkitt lymphoma. (BRENDA Tissue and Enzyme Source Ontology, BTO_0003855)
